skeletal muscle satellite cell differentiation
Macaca mulatta, Gene Ontology annotations

The process in which a relatively unspecialized cell acquires specialized features of a satellite cell.

Identifier: GO:0014816
Parent terms: is a skeletal muscle cell differentiation
Aspect: biological process
Evidence codes: IEA electronic annotation

Genes annotated directly: involved in, IEA (4):
- MEGF10 (multiple EGF like domains 10)
- MSTN (myostatin)
- MYLK2 (myosin light chain kinase 2)
- PAX7 (paired box 7)
